motion
Homo sapiens, Harmonizome dataset GeneRIF Biological Term Annotations

Set type: biological term
Association: gene-biological term associations from literature-supported statements describing functions of genes
Measurement: association by literature curation

Genes (50):
ACE2 ADRA2A APOA1 AQP1 AR ARF4 CENPE CFTR CHRNA7 COL12A1 COL3A1 COL5A1 COL6A1 CREB3 CTNNB1 CX3CL1 CX3CR1 CYGB CYP19A1 F2 GABRR3 GLRA1 HGF ICAM1 ITCH
ITGAL KCNH2 KCNMA1 KIF18A KIF1A KIF5B KLK3 KRAS KTN1 LMNA MAN1B1 MMP3 NPPB PLN POR PTEN SLC1A1 SLC31A1 SLIT2 TOP1 TRPM8 TWIST1 UGDH UNG UPP1
